Relations of Homo sapiens BCLAF3 in curated interaction databases, through Pathway Commons

BCLAF3 interacts with EPHA1 (IntAct) [PMID 31413325]; ERH (IntAct/BioGRID) [PMID 20360068, 33961781]; MATR3 (IntAct/BioGRID) [PMID 26496610].